Gene list: glycosome
Species: Homo sapiens
Database: Harmonizome dataset COMPARTMENTS Text-mining Protein Localization Evidence Scores
Description: A membrane-bounded organelle found in organisms from the order Kinetoplastida that houses the enzymes of glycolysis. (Gene Ontology, GO_0020015)
Set type: cellular component
Association: protein-cellular component associations from automated text-mining of biomedical literature
Measurement: association by text-mining

Genes (83):
PFKM, GAPDH, PEX5, GPI, UMPS, GNPAT, GAPDHS, PEX13, TKTL2, PEX7, PXMP4, GNPNAT1, PEX14, MDH1, PEX19, TKT, GCM1, RBKS, PEX2, PGK2, GK, KCNK3, TPI1, G6PD, HK1,
FDPS, GNPDA1, ATG10, MBOAT2, PGAM5, RPIA, ACOX2, PGK1, DHODH, UPRT, GPT2, UPP1, ACOX3, MDH2, SLC6A1, PGM3, GLUD2, CA10, PGLS, SLC25A17, HK2, ODC1, GLIS2, MPI, PEX16,
CAT, GRAP2, PEX6, MVK, GPT, ALDOC, PEX1, PGAM2, ALDOB, AK2, A4GALT, PGD, UGP2, BPGM, GLUD1, PGAM1, LDHC, ALDOA, FSCN1, FDFT1, SHMT2, APRT, PYGB, PYGL, TCHH,
PYGM, TAT, ACOX1, AGXT, ATG12, PRDX6, SHMT1, DECR1
